zfx
Homo sapiens, Harmonizome dataset GeneRIF Biological Term Annotations

zinc finger protein, X-linked. This gene on the X chromosome is structurally similar to a related gene on the Y chromosome. It encodes a member of the krueppel C2H2-type zinc-finger protein family. The full-length protein contains an acidic transcriptional activation domain (AD), a nuclear localization sequence (NLS) and a DNA binding domain (DBD) consisting of 13 C2H2-type zinc fingers. Studies in mouse embryonic and adult hematopoietic stem cells showed that this gene was required as a transcriptional regulator for self-renewal of both stem cell types, but it was dispensable for growth and differentiation of their progeny. Multiple alternatively spliced transcript variants encoding different isoforms have been identified, but the full-length nature of some variants has not been determined. [provided by RefSeq, May 2010] (NCBI Entrez Gene Database, 7543)

Set type: biological term
Association: gene-biological term associations from literature-supported statements describing functions of genes
Measurement: association by literature curation

Genes (2):
MIR144 ZFX
